Necromys lasiurus: curated Gene Ontology annotations
Source: UniProt-GOA
Evidence codes: ISS sequence or structural similarity

mitochondrial inner membrane (cellular component, GO:0005743)
- MT-CYB (Cytochrome b): located in, ISS
